GO term: biotin synthase activity
Species: Pseudomonas aeruginosa PAO1
Database: Gene Ontology annotations
Description: Catalysis of the reaction: (4R,5S)-dethiobiotin + [sulfur carrier]-SH + 2 reduced [2Fe-2S]-[ferredoxin] + 2 S-adenosyl-L-methionine = [sulfur carrier]-H + biotin + 2 5'-deoxyadenosine + 2 L-methionine + 2 oxidized [2Fe-2S]-[ferredoxin].
Identifier: GO:0004076
Parent terms: is a sulfurtransferase activity
Aspect: molecular function
Evidence codes: IBA biological aspect of ancestor; IEA electronic annotation

Genes annotated directly (1):
- bioB (biotin synthase): enables, IEA; IBA
